Organism: Homo sapiens
Source: Orphanet rare diseases and associated genes

Associated genes (1):
- GNAS (GNAS complex locus): disease-causing germline mutation(s) (loss of function)

Disease: Pseudohypoparathyroidism type 1A
Pseudohypoparathyroidism type 1A (PHP1a) is a type of pseudohypoparathyroidism (PHP) characterized by renal resistance to parathyroid hormone (PTH), resulting in hypocalcemia, hyperphosphatemia, and elevated PTH; resistance to other hormones including thydroid stimulating hormone (TSH), gonadotropins and growth-hormone-releasing hormone (GHRH); and a constellation of clinical features known as Albright hereditary osteodystrophy (AHO).
Identifier: ORPHA:79443
Parent terms: is a Pseudohypoparathyroidism; is a Acromelic dysplasia; is a Syndromic obesity; is a Rare syndromic intellectual disability without multiple congenital anomalies/dysmorphic syndrome; is a Imprinting disorders; is a Pseudohypoparathyroidism with Albright hereditary osteodystrophy
